Organism: Drosophila melanogaster
Source: Alliance of Genome Resources curated wild-type expression

Genes expressed here (2):
- hth (homothorax): (third instar larval stage, immunohistochemistry) PMID:18455715
- exd (extradenticle): (third instar larval stage, immunohistochemistry) PMID:18455715

Further genes annotated to more specific terms (2):
bnl sty

Structure: tracheal metamere 2
Segmental unit of the tracheal system that is mainly found in the metathoracic segment.
Identifier: FBbt:00005027
Synonyms: Tr2
Parent terms: is a dorsal ectoderm derivative; is a thoracic tracheal metamere
Child terms with annotated genes: embryonic/larval dorsal tracheal branch 2 (2)
